Organism: Homo sapiens
Source: DGIdb

Targets (9):
- RPS6KA1 (ribosomal protein S6 kinase A1): inhibitor; GuideToPharmacology
- LCK (LCK proto-oncogene, Src family tyrosine kinase): inhibitor; GuideToPharmacology
- YES1 (YES proto-oncogene 1, Src family tyrosine kinase): DTC
- KDR (kinase insert domain receptor): inhibitor; GuideToPharmacology
- FLT3 (fms related receptor tyrosine kinase 3): inhibitor; GuideToPharmacology
- EPHA2 (EPH receptor A2): inhibitor; GuideToPharmacology
- FLT1 (fms related receptor tyrosine kinase 1): inhibitor; GuideToPharmacology
- SRC (SRC proto-oncogene, non-receptor tyrosine kinase): inhibitor; GuideToPharmacology
- MKNK1 (MAPK interacting serine/threonine kinase 1): inhibitor; GuideToPharmacology

Compound: DORSOMORPHIN
